# GO Molecular Function 2013

Organism: Homo sapiens
Source: Enrichr library Enrichr Libraries Most Popular Genes
Set type: genes that appear most often in gene set libraries or data types
Resource: http://amp.pharm.mssm.edu/Enrichr

Genes (114):
ABCA1, ABCG1, ACVR1, ACVR1B, ACVR1C, ACVRL1, ALS2, ANG, APEX1, APOA2, APOA4, APOE, ATP2A1, ATP2B2, ATP2C1, ATP5F1B, BCL10, BDKRB2, BIRC5, BRCA1, CALR, CCR5, CD3E, CD4, CFTR,
CHD8, CHRNA7, CLP1, CREBBP, DDX54, DLG1, EDF1, EGFR, EIF4A3, ENG, EP300, ERBB2, ERCC6, ESR2, FKBP1A, FLNA, IGF1R, INSR, JUN, KAT5, KCNIP2, LONP1, LRPAP1, LRRK2, LTBP4,
MAP3K20, MAP3K5, MED1, MED12, MED13, MED14, MED17, MED24, MED30, MED4, MOV10L1, MSH2, MSH6, MYH9, MYO9B, NCOA3, NME1, NMUR2, NOX1, NOX5, NPM1, NR0B1, NUP62, P2RX1, P2RX2,
P2RX3, P2RX4, P2RX5, P2RX7, PDXK, PIF1, PKD2, PNKP, PPARGC1A, PPARGC1B, PRKAG2, PTPA, PYGL, RALBP1, RAN, RB1, RPS3, RXRA, SMAD2, SMAD3, SMAD7, TAF1, TAF10, TAF12, TAF7,
TAF9, TAP2, TERF1, TGFB2, TGFBR1, TGFBR3, THRAP3, TOP2A, TP53, TRPC4AP, USP16, USP22, XRCC5, XRCC6
